Organism: Aspergillus nidulans FGSC A4
Source: Gene Ontology annotations
Aspect: biological process
Evidence codes: IEA electronic annotation

Genes annotated directly (1):
- ssdA (mRNA-binding translational repressor SSD1): involved in, IEA

GO term: regulation of G1 to G0 transition
Any process that modulates the frequency, rate or extent of G1 to G0 transition.
Identifier: GO:1903450
Synonyms: regulation of establishment of cell quiescence; regulation of G1/G0 transition
Parent terms: is a regulation of cell cycle process
Regulates: regulates G1 to G0 transition
